# axonal degeneration/regeneration

Organism: Homo sapiens
Source: Harmonizome dataset HPO Gene-Disease Associations
Set type: phenotype
Association: gene-phenotype associations by mapping disease genes to disease phenotypes
Measurement: association by data aggregation

A pattern of simultaneous degeneration and regeneration of axons (see comment). (Human Phenotype Ontology, HP_0003378)

Genes (7):
RAB7A, SLC12A6, MFN2, GDAP1, KIF1B, MPZ, LMNA

Link: http://compbio.charite.de/hpoweb/showterm?id=HP:0003378
